Phenotype: resistance to enzymatic treatment: increased
Species: Saccharomyces cerevisiae S288C
Database: Saccharomyces Genome Database phenotype annotations
Description: The level of resistance to treatment with enzymes.
Child terms with annotated genes: resistance to enzymatic treatment: increased (polyhexamethylene biguanide) (2); resistance to enzymatic treatment: increased (succinic acid) (1); resistance to enzymatic treatment: increased (1-NA-PP1) (1)

Genes whose perturbation gives this phenotype (122):
- ADA2 (chromatin-binding transcription regulator ADA2): null, systematic mutation set, bacterial restriction endonuclease EcoRI (in vivo expression PMID:23586741
- APN1 (DNA-(apurinic or apyrimidinic site) lyase APN1): null, systematic mutation set, bacterial restriction endonuclease EcoRI (in vivo expression PMID:23586741
- ARD1 (peptide alpha-N-acetyltransferase complex A subunit ARD1): null, systematic mutation set, bacterial restriction endonuclease EcoRI (in vivo expression PMID:23586741
- ARP8 (Arp8p): null, systematic mutation set, bacterial restriction endonuclease EcoRI (in vivo expression PMID:23586741
- ASF1 (nucleosome assembly factor ASF1): null, systematic mutation set, bacterial restriction endonuclease EcoRI (in vivo expression PMID:23586741
- ASM4 (FG-nucleoporin ASM4): null, systematic mutation set, bacterial restriction endonuclease EcoRI (in vivo expression PMID:23586741
- ATP4 (F1F0 ATP synthase subunit 4): null, systematic mutation set, bacterial restriction endonuclease EcoRI (in vivo expression PMID:23586741
- AZF1 (Azf1p): null, classical genetics, glycerol-lactate | zymolyase (0.05U/μl), increased resistance to zymolyase treatment limited to cells grown on poor carbon sources PMID:16467472
- BDF1 (chromatin-binding protein BDF1): null, systematic mutation set, bacterial restriction endonuclease EcoRI (in vivo expression PMID:23586741
- BEM1 (phosphatidylinositol-3-phosphate-binding protein BEM1): null, systematic mutation set, bacterial restriction endonuclease EcoRI (in vivo expression PMID:23586741
- BFR1 (Bfr1p): null, systematic mutation set, bacterial restriction endonuclease EcoRI (in vivo expression PMID:23586741
- BMH1 (14-3-3 family protein BMH1): null, systematic mutation set, bacterial restriction endonuclease EcoRI (in vivo expression PMID:23586741
- BRE1 (E3 ubiquitin-protein ligase BRE1): null, systematic mutation set, bacterial restriction endonuclease EcoRI (in vivo expression PMID:23586741
- CHL1 (DNA helicase): null, systematic mutation set, bacterial restriction endonuclease EcoRI (in vivo expression PMID:23586741
- CKB1 (casein kinase 2 regulatory subunit CKB1): null, systematic mutation set, bacterial restriction endonuclease EcoRI (in vivo expression PMID:23586741
- DEF1 (DNA damage-responsive RNA polymerase-degradation factor DEF1): null, systematic mutation set, bacterial restriction endonuclease EcoRI (in vivo expression PMID:23586741
- DEG1 (pseudouridine synthase DEG1): null, systematic mutation set, bacterial restriction endonuclease EcoRI (in vivo expression PMID:23586741
- DHH1 (DExD/H-box ATP-dependent RNA helicase DHH1): null, systematic mutation set, bacterial restriction endonuclease EcoRI (in vivo expression PMID:23586741
- DIA4 (putative serine--tRNA ligase DIA4): null, systematic mutation set, bacterial restriction endonuclease EcoRI (in vivo expression PMID:23586741
- DOC1 (anaphase promoting complex subunit DOC1): null, systematic mutation set, bacterial restriction endonuclease EcoRI (in vivo expression PMID:23586741
- DOT1 (histone methyltransferase DOT1): null, systematic mutation set, bacterial restriction endonuclease EcoRI (in vivo expression PMID:23586741
- EAP1 (Eap1p): null, systematic mutation set, bacterial restriction endonuclease EcoRI (in vivo expression PMID:23586741
- EFG1 (Efg1p): null, systematic mutation set, bacterial restriction endonuclease EcoRI (in vivo expression PMID:23586741
- EOS1 (Eos1p): null, systematic mutation set, bacterial restriction endonuclease EcoRI (in vivo expression PMID:23586741
- EST1 (Est1p): null, systematic mutation set, bacterial restriction endonuclease EcoRI (in vivo expression PMID:23586741
- FAB1 (1-phosphatidylinositol-3-phosphate 5-kinase): null, systematic mutation set, bacterial restriction endonuclease EcoRI (in vivo expression PMID:23586741
- FUN12 (translation initiation factor eIF5B): null, systematic mutation set, bacterial restriction endonuclease EcoRI (in vivo expression PMID:23586741
- GLO3 (ADP-ribosylation factor GTPase-activating protein): null, systematic mutation set, bacterial restriction endonuclease EcoRI (in vivo expression PMID:23586741
- GON7 (chromatin DNA-binding EKC/KEOPS complex subunit GON7): null, systematic mutation set, bacterial restriction endonuclease EcoRI (in vivo expression PMID:23586741
- GOS1 (Gos1p): null, systematic mutation set, bacterial restriction endonuclease EcoRI (in vivo expression PMID:23586741
- GPX2 (glutathione peroxidase GPX2): null, systematic mutation set, bacterial restriction endonuclease EcoRI (in vivo expression PMID:23586741
- HER2 (glutamyl-tRNA(Gln) amidotransferase subunit HER2): null, systematic mutation set, bacterial restriction endonuclease EcoRI (in vivo expression PMID:23586741
- HMO1 (Hmo1p): null, systematic mutation set, bacterial restriction endonuclease EcoRI (in vivo expression PMID:23586741
- HOF1 (formin-binding protein HOF1): null, systematic mutation set, bacterial restriction endonuclease EcoRI (in vivo expression PMID:23586741
- HPR1 (Hpr1p): null, systematic mutation set, bacterial restriction endonuclease EcoRI (in vivo expression PMID:23586741
- IDP1 (isocitrate dehydrogenase (NADP(+)) IDP1): null, systematic mutation set, bacterial restriction endonuclease EcoRI (in vivo expression PMID:23586741
- IMP21 (Imp21p): unspecified, classical genetics, zymolyase 20T (3 mg/ml) PMID:9335584
- IRC4 (Irc4p): null, systematic mutation set, bacterial restriction endonuclease EcoRI (in vivo expression PMID:23586741
- IWR1 (Iwr1p): null, systematic mutation set, bacterial restriction endonuclease EcoRI (in vivo expression PMID:23586741
- LAP3 (bleomycin hydrolase): null, homozygous diploid, systematic mutation set, Zymolyase PMID:17506111
- LDB7 (Ldb7p): null, systematic mutation set, bacterial restriction endonuclease EcoRI (in vivo expression PMID:23586741
- LGE1 (Lge1p): null, systematic mutation set, bacterial restriction endonuclease EcoRI (in vivo expression PMID:23586741
- LHS1 (Hsp70 family chaperone LHS1): null, systematic mutation set, bacterial restriction endonuclease EcoRI (in vivo expression PMID:23586741
- LOC1 (Loc1p): null, systematic mutation set, bacterial restriction endonuclease EcoRI (in vivo expression PMID:23586741
- LRE1 (Lre1p): overexpression, classical genetics, laminarase, laminarase resistance suggests altered beta(1-6) glucan structure PMID:9090049
- MAP1 (methionine aminopeptidase MAP1): null, systematic mutation set, bacterial restriction endonuclease EcoRI (in vivo expression PMID:23586741
- MBP1 (transcription factor MBP1): null, systematic mutation set, bacterial restriction endonuclease EcoRI (in vivo expression PMID:23586741
- MCD1 (kleisin alpha): conditional, classical genetics, permissive temperature (30°C) | Zymolyase 20T PMID:33683362
- MDJ1 (Mdj1p): null, systematic mutation set, bacterial restriction endonuclease EcoRI (in vivo expression PMID:23586741
- MDM10 (Mdm10p): null, systematic mutation set, bacterial restriction endonuclease EcoRI (in vivo expression PMID:23586741
- MDM20 (Mdm20p): null, systematic mutation set, bacterial restriction endonuclease EcoRI (in vivo expression PMID:23586741
- MEC3 (Mec3p): null, systematic mutation set, bacterial restriction endonuclease EcoRI (in vivo expression PMID:23586741
- MNN11 (alpha-1,6-mannosyltransferase): null, systematic mutation set, bacterial restriction endonuclease EcoRI (in vivo expression PMID:23586741
- MOT2 (CCR4-NOT core ubiquitin-protein ligase subunit MOT2): null, systematic mutation set, bacterial restriction endonuclease EcoRI (in vivo expression PMID:23586741
- MRP10 (mitochondrial 37S ribosomal protein mS37 MRP10): null, systematic mutation set, bacterial restriction endonuclease EcoRI (in vivo expression PMID:23586741
- MRPL31 (mitochondrial 54S ribosomal protein mL60 MRPL31): null, systematic mutation set, bacterial restriction endonuclease EcoRI (in vivo expression PMID:23586741
- MRT4 (ribosome assembly factor MRT4): null, systematic mutation set, bacterial restriction endonuclease EcoRI (in vivo expression PMID:23586741
- MTC7 (Mtc7p): null, systematic mutation set, bacterial restriction endonuclease EcoRI (in vivo expression PMID:23586741
- MUS81 (Mus81p): null, systematic mutation set, bacterial restriction endonuclease EcoRI (in vivo expression PMID:23586741
- MYO4 (myosin 4): null, systematic mutation set, bacterial restriction endonuclease EcoRI (in vivo expression PMID:23586741
- NAB6 (Nab6p): null, systematic mutation set, bacterial restriction endonuclease EcoRI (in vivo expression PMID:23586741
- NAT1 (peptide alpha-N-acetyltransferase complex A subunit NAT1): null, systematic mutation set, bacterial restriction endonuclease EcoRI (in vivo expression PMID:23586741
- NAT3 (peptide alpha-N-acetyltransferase complex B subunit NAT3): null, systematic mutation set, bacterial restriction endonuclease EcoRI (in vivo expression PMID:23586741
- NCW2 (Ncw2p): null, classical genetics, zymolyase (2.25U/ml), exponential and stationary phase cells are more tolerant than wt PMID:27246500; null, classical genetics, lyticase (2.25U/ml), increased resistance relative to wt; enhanced resistance after polyhexamethylene biguanide (PHMB) pr PMID:31598818; null, classical genetics, lyticase, increased resistance to lyticase relative to wt PMID:33945065
- NPL6 (Npl6p): null, systematic mutation set, bacterial restriction endonuclease EcoRI (in vivo expression PMID:23586741
- NUP120 (Nup120p): null, systematic mutation set, bacterial restriction endonuclease EcoRI (in vivo expression PMID:23586741
- NUP188 (Nup188p): null, systematic mutation set, bacterial restriction endonuclease EcoRI (in vivo expression PMID:23586741
- PBS2 (mitogen-activated protein kinase kinase PBS2): overexpression, classical genetics, laminarase, laminarase resistance suggests altered beta(1-6) glucan structure PMID:9090049
- PDE2 (3',5'-cyclic-nucleotide phosphodiesterase PDE2): overexpression, classical genetics, zymolyase 20T PMID:22380741
- PFD1 (prefolding complex chaperone subunit): null, systematic mutation set, bacterial restriction endonuclease EcoRI (in vivo expression PMID:23586741
- PHO2 (Pho2p): null, systematic mutation set, bacterial restriction endonuclease EcoRI (in vivo expression PMID:23586741
- PLC1 (phosphatidylinositol phospholipase C): null, systematic mutation set, bacterial restriction endonuclease EcoRI (in vivo expression PMID:23586741
- PMT4 (dolichyl-phosphate-mannose-protein mannosyltransferase): null, classical genetics, lyticase, tail-like lysis resistance pattern relative to wt after lyticase treatment PMID:33945065
- POL32 (DNA polymerase delta subunit POL32): null, systematic mutation set, bacterial restriction endonuclease EcoRI (in vivo expression PMID:23586741
- PRE9 (proteasome core particle subunit alpha 3): null, systematic mutation set, bacterial restriction endonuclease EcoRI (in vivo expression PMID:23586741
- PSO2 (DNA cross-link repair protein PSO2): null, systematic mutation set, bacterial restriction endonuclease EcoRI (in vivo expression PMID:23586741
- RAD1 (ssDNA endodeoxyribonuclease RAD1): null, systematic mutation set, bacterial restriction endonuclease EcoRI (in vivo expression PMID:23586741
- RAD10 (DNA repair protein RAD10): null, systematic mutation set, bacterial restriction endonuclease EcoRI (in vivo expression PMID:23586741
- RAD17 (Rad17p): null, systematic mutation set, bacterial restriction endonuclease EcoRI (in vivo expression PMID:23586741
- RAD24 (Rad24p): null, systematic mutation set, bacterial restriction endonuclease EcoRI (in vivo expression PMID:23586741
- RAD27 (multifunctional nuclease RAD27): null, systematic mutation set, bacterial restriction endonuclease EcoRI (in vivo expression PMID:23586741
- RAD59 (Rad59p): null, systematic mutation set, bacterial restriction endonuclease EcoRI (in vivo expression PMID:23586741
- RAD6 (E2 ubiquitin-conjugating protein RAD6): null, systematic mutation set, bacterial restriction endonuclease EcoRI (in vivo expression PMID:23586741
- RAD61 (Rad61p): null, systematic mutation set, bacterial restriction endonuclease EcoRI (in vivo expression PMID:23586741
- RAD9 (chromatin-binding protein RAD9): null, systematic mutation set, bacterial restriction endonuclease EcoRI (in vivo expression PMID:23586741
- RAI1 (decapping nuclease): null, systematic mutation set, bacterial restriction endonuclease EcoRI (in vivo expression PMID:23586741
- RDH54 (DNA-dependent ATPase RDH54): null, systematic mutation set, bacterial restriction endonuclease EcoRI (in vivo expression PMID:23586741
- REF2 (RNA-processing protein REF2): null, systematic mutation set, bacterial restriction endonuclease EcoRI (in vivo expression PMID:23586741
- RGL1 (Rgl1p): null, systematic mutation set, bacterial restriction endonuclease EcoRI (in vivo expression PMID:23586741
- RKM1 (protein-lysine N-methyltransferase): null, systematic mutation set, bacterial restriction endonuclease EcoRI (in vivo expression PMID:23586741
- RMD6 (Rmd6p): null, systematic mutation set, bacterial restriction endonuclease EcoRI (in vivo expression PMID:23586741
- RPI1 (Rpi1p): overexpression, classical genetics, zymolyase 20T (0.8 mg/ml) PMID:19678848
- RPL20A (60S ribosomal protein eL20 RPL20A): null, systematic mutation set, bacterial restriction endonuclease EcoRI (in vivo expression PMID:23586741
- RPL34B (60S ribosomal protein eL34 RPL34B): null, systematic mutation set, bacterial restriction endonuclease EcoRI (in vivo expression PMID:23586741
- RSA1 (Rsa1p): null, systematic mutation set, bacterial restriction endonuclease EcoRI (in vivo expression PMID:23586741
- RSC1 (RSC subunit protein RSC1): null, systematic mutation set, bacterial restriction endonuclease EcoRI (in vivo expression PMID:23586741
- RSC2 (Rsc2p): null, systematic mutation set, bacterial restriction endonuclease EcoRI (in vivo expression PMID:23586741
- RVS167 (amphiphysin): null, systematic mutation set, bacterial restriction endonuclease EcoRI (in vivo expression PMID:23586741
- SAC6 (fimbrin): null, systematic mutation set, bacterial restriction endonuclease EcoRI (in vivo expression PMID:23586741
- SCP160 (Scp160p): null, systematic mutation set, bacterial restriction endonuclease EcoRI (in vivo expression PMID:23586741
- SCW4 (putative family 17 glucosidase): null, classical genetics, zymolyase 100T (3 ug/ml) PMID:17315268
- SGS1 (ATP-dependent DNA helicase SGS1): null, systematic mutation set, bacterial restriction endonuclease EcoRI (in vivo expression PMID:23586741
- SLX8 (SUMO-targeted ubiquitin ligase complex subunit SLX8): null, systematic mutation set, bacterial restriction endonuclease EcoRI (in vivo expression PMID:23586741
- SMI1 (Smi1p): reduction of function, classical genetics, Zymolyase PMID:8289782; null, systematic mutation set, bacterial restriction endonuclease EcoRI (in vivo expression PMID:23586741
- SRB5 (Srb5p): null, systematic mutation set, bacterial restriction endonuclease EcoRI (in vivo expression PMID:23586741
- SRS2 (DNA helicase SRS2): null, systematic mutation set, bacterial restriction endonuclease EcoRI (in vivo expression PMID:23586741
- SSD1 (mRNA-binding translational repressor SSD1): overexpression, classical genetics, zymolyase 20T PMID:22380741
- SSE1 (adenyl-nucleotide exchange factor SSE1): null, systematic mutation set, bacterial restriction endonuclease EcoRI (in vivo expression PMID:23586741
- SSZ1 (ribosome-associated complex protein SSZ1): null, systematic mutation set, bacterial restriction endonuclease EcoRI (in vivo expression PMID:23586741
- TDA5 (Tda5p): null, systematic mutation set, bacterial restriction endonuclease EcoRI (in vivo expression PMID:23586741
- THO2 (Tho2p): null, systematic mutation set, bacterial restriction endonuclease EcoRI (in vivo expression PMID:23586741
- THR1 (homoserine kinase): null, systematic mutation set, bacterial restriction endonuclease EcoRI (in vivo expression PMID:23586741
- TIF4631 (translation initiation factor eIF4G): null, systematic mutation set, bacterial restriction endonuclease EcoRI (in vivo expression PMID:23586741
- TPS1 (alpha,alpha-trehalose-phosphate synthase (UDP-forming) TPS1): null, systematic mutation set, bacterial restriction endonuclease EcoRI (in vivo expression PMID:23586741
- TPS2 (trehalose-phosphatase TPS2): null, systematic mutation set, bacterial restriction endonuclease EcoRI (in vivo expression PMID:23586741
- TUP1 (chromatin-silencing transcriptional regulator TUP1): null, systematic mutation set, bacterial restriction endonuclease EcoRI (in vivo expression PMID:23586741
- UBC13 (E2 ubiquitin-conjugating protein UBC13): null, systematic mutation set, bacterial restriction endonuclease EcoRI (in vivo expression PMID:23586741
- URA7 (CTP synthase URA7): null, homozygous diploid, systematic mutation set, Zymolyase PMID:17506111
- VPS65 (Dubious open reading frame; unlikely to encode a functional protein, based on available experimental and comparative sequence data; not conserved in closely related Saccharomyces species; 75% of ORF overlaps the verified gene SFH1; deletion causes a vacuolar protein sorting defect and blocks anaerobic growth): null, systematic mutation set, bacterial restriction endonuclease EcoRI (in vivo expression PMID:23586741
- YAF9 (YEATS domain-containing protein YAF9): null, systematic mutation set, bacterial restriction endonuclease EcoRI (in vivo expression PMID:23586741
- YCL007C: null, systematic mutation set, bacterial restriction endonuclease EcoRI (in vivo expression PMID:23586741
- YDL041W: null, systematic mutation set, bacterial restriction endonuclease EcoRI (in vivo expression PMID:23586741

Further genes annotated to more specific terms (2):
CBK1, GAS1
